age-related macular degeneration
Homo sapiens, Harmonizome dataset GWASdb SNP-Phenotype Associations

A degeneration of macula and posterior pole that is characterized by a loss of vision in the center of the visual field (the macula) resulting from damage to the retina and resulting in blurring of the sharp central vision. (Human Disease Ontology, DOID_10871)

Link: http://jjwanglab.org/gwasdb/gwasdb2/gwasdb2/go_trait/HP:0007868
Set type: phenotype
Association: gene-phenotype associations by manual GWAS curation
Measurement: genetic association by data aggregation from genome-wide association and other genetic association studies

Genes (208):
CFH ARMS2 SKIC2 CFHR4 HTRA1 C3 CFB KCNT2 CFHR1 PLEKHA1 C2 APOC1 CFHR5 CETP SYN3 F13B ASPM ZBTB41 COL8A1 CFHR3 SLC16A8 NOTCH4 TGFBR1 CFHR2 CRB1
MCUB RAD51B NELFE BTBD16 TNXB ADAMTS9-AS2 WHR1 REST COL10A1 B3GLCT EGFL8 RNF5 AGPAT1 PLA2G12A TOMM40 ABCA1 GPR152 MAP2 ADD3 NECTIN2 RREB1 TNFRSF10A LOC284395 SCN4A EHMT2
LY6G6F PTGES3 CNKSR2 FBXO15 SNTG1 ANKRD45 TYR BTBD2 SNHG32 DAZAP1 YY1AP1 ADCYAP1R1 EPB41L4A CAP2 CAPN7 OBSCN SET MSN METTL16 RIMS3 FRAT2 ELP2 NFIB FILIP1L OSBPL6
CLIC5 SKA1 DOK5 GLI3 PRKAG3 SNORD48 CTNNA2 TOMM34 GJA8 SLC27A2 FSTL5 ARL15 MYO16 MTA1 INHBC SLC9C2 SCGB2A2 APBB1IP SLC24A5 KLHL20 AIP VAV2 CHCT1 DARS2 MAP3K19
NAPEPLD SAPCD1 ROBO1 NAA30 ADAMTS17 CNTNAP4 NDST3 ADCY2 UNC13C ABCA4 MSH5 TRMT13 LIPC ANTXR1 DCC SLC35A3 TNS1 ANKRD16 PLCB1 DAOA-AS1 RNF125 CLUL1 AIF1 IGFBP7 GRID2
KLF12 YOD1 LY6G5C AGL RRP1 FSIP1 NKAIN3 KIF21B TNFRSF10A-DT PADI1 MAP2K1 POLR2B TNFRSF13B NALF1 FAM177B GART RMDN2 CSMD1 OR1Q1 AKAP12 ABL1 SLC14A2 PRKN NCAM2 AOAH
ATP6V0A4 PAK5 PFKFB2 DXO DIS3L TEX9 AKAP13 TCF7 OPCML GFOD1 MCC TNIP2 WDPCP KIAA1549L ACP3 LARGE1 LAMP5 PADI4 ITPR1 SLC6A5 PROM1 ZW10 PTPRN2 MBTPS1 RYBP
GRAMD2B TSPEAR ETV6 USP28 ADAM12 TANC1 NXN PTPRT VIT LRRK1 KCNIP1 SPOCK1 TNR FAM193A DCDC2 ANKRD12 ETV1 PRELID2 CACNA2D1 TACC2 ITGAE PAPPA2 LOC100288798 ATXN1 ARL6IP5
ZNF516 RIN3 SV2C FAM171A1 KDM4B AGPAT2 KCNJ6 FER1L6-AS1
